GOBP_MICROGLIAL_CELL_PROLIFERATION
Homo sapiens, MSigDB 2026.2.Hs, GO biological process

microglial cell proliferation

Exact source: GO:0061518

Members (7):
CLU, CSF1, CSF1R, CX3CL1, IL33, IL34, TREM2
